Set: PIGX
Species: Homo sapiens
Database: Harmonizome dataset Pathway Commons Protein-Protein Interactions
Description: phosphatidylinositol glycan anchor biosynthesis, class X. This gene encodes a type I transmembrane protein in the endoplasmic reticulum (ER). The protein is an essential component of glycosylphosphatidylinositol-mannosyltransferase I, which transfers the first of the four mannoses in the GPI-anchor precursors during GPI-anchor biosynthesis. Studies in rat indicate that the protein is translated from a non-AUG translation initiation site. Alternative splicing results in multiple transcript variants. [provided by RefSeq, Oct 2009] (NCBI Entrez Gene Database, 54965)
Link: http://www.ncbi.nlm.nih.gov/gene/54965
Set type: interacting protein
Association: protein-protein associations from low-throughput or high-throughput protein-protein interaction data
Measurement: association by data aggregation

Genes (3):
PIGM UBC NRF1
